agammaglobulinemia 8A
Caenorhabditis elegans, Alliance of Genome Resources disease annotations

An agammaglobulinemia that has material basis in heterozygous dominant-negative mutation in the TCF3 gene on chromosome 19p13.

Identifier: DOID:0081140
Synonyms: agammaglobulinemia 8A, autosomal dominant; agammaglobulinemia 8, autosomal dominant; agammaglobulinemia, autosomal dominant, due to TCF3 defect; AGM8A
Parent terms: is a autosomal dominant disease; is a Agammaglobulinemia 8
Evidence codes: IEA electronic annotation

Associated genes (1):
- hlh-2 (Helix-loop-helix protein hlh-2): implicated via orthology, IEA based on TCF3 (Hsa)
